Organism: Homo sapiens
Source: LncTarD

Positively regulated targets (2):
- MYO6 (myosin VI): Colorectal cancer, ceRNA(miR-485-5p), cell proliferation(+);cell migration(+);cell invasion(+); PMID 34535152
- AKT3 (AKT serine/threonine kinase 3): Endometrial cancer, ceRNA(miR-485-5p), cell proliferation(+);apoptosis process(-); PMID 34278482

Negatively regulated targets (1):
- MIR2467 (microRNA 2467): Colorectal cancer, sponge, cell proliferation(+);cell invasion(+); Non-small cell lung cancer, sponge, cancer progression(+);chemoresistance(+); PMID 33542656, 34403779

Regulator (lncRNA or gene): LINC01224 (long independently transcribed non-coding RNA 1224)
